GO term: UFM1 ligase activity
Species: Gallus gallus
Database: Gene Ontology annotations
Description: Catalysis of the transfer of UFM1 to a substrate protein via the reaction X-UFM1 + S = X + S-UFM1, where X is either an E2 or E3 enzyme, the X-UFM1 linkage is a thioester bond, and the S-UFM1 linkage is an isopeptide bond between the C-terminal amino acid of UFM1 and the epsilon-amino group of lysine residues in the substrate.
Identifier: GO:0061666
Parent terms: is a ubiquitin-like protein ligase activity; is a UFM1 transferase activity
Aspect: molecular function
Evidence codes: IEA electronic annotation; ISS sequence or structural similarity

Genes annotated directly (1):
- UFL1 (UFM1 specific ligase 1): enables, IEA; ISS
